# positive regulation of ATP biosynthetic process

Organism: Sus scrofa
Source: Gene Ontology annotations
Aspect: biological process
Evidence codes: IEA electronic annotation

Any process that activates or increases the frequency, rate or extent of ATP biosynthetic process.

Genes annotated directly (2):
- VCP (valosin containing protein): involved in, IEA
- TREM2 (triggering receptor expressed on myeloid cells 2): involved in, IEA

Identifier: GO:2001171
Synonyms: positive regulation of ATP anabolism; positive regulation of ATP biosynthesis; positive regulation of ATP formation; positive regulation of ATP synthesis
Parent terms: is a positive regulation of purine nucleotide biosynthetic process; is a positive regulation of ATP metabolic process; is a regulation of ATP biosynthetic process
Regulates: positively regulates ATP biosynthetic process
